econazole
Rattus norvegicus, DrugCentral

Targets (5):
- Pgrmc1 (progesterone receptor membrane component 1): pKi 5.498; membrane receptor
- Adra1a (adrenoceptor alpha 1A): pIC50 4.67; gpcr
- Ar (androgen receptor): pKi 5.171; transcription factor
- Htr1a (5-hydroxytryptamine receptor 1A): pIC50 4.79; gpcr
- Htr1b (5-hydroxytryptamine receptor 1B): pKi 4.999; gpcr
